Organism: Homo sapiens
Source: Gene Ontology annotations
Aspect: biological process
Evidence codes: IEA electronic annotation

Genes annotated directly: involved in, IEA (28):
- CASR (calcium sensing receptor)
- GABRA2 (gamma-aminobutyric acid type A receptor subunit alpha2)
- GABRA5 (gamma-aminobutyric acid type A receptor subunit alpha5)
- GABRB1 (gamma-aminobutyric acid type A receptor subunit beta1)
- GABRR1 (gamma-aminobutyric acid type A receptor subunit rho1)
- GLRA1 (glycine receptor alpha 1)
- GRIA1 (glutamate ionotropic receptor AMPA type subunit 1)
- GRIA3 (glutamate ionotropic receptor AMPA type subunit 3)
- GRIA4 (glutamate ionotropic receptor AMPA type subunit 4)
- GRIK2 (glutamate ionotropic receptor kainate type subunit 2)
- GRIK3 (glutamate ionotropic receptor kainate type subunit 3)
- GRIK4 (glutamate ionotropic receptor kainate type subunit 4)
- GRIK5 (glutamate ionotropic receptor kainate type subunit 5)
- GRIN2B (glutamate ionotropic receptor NMDA type subunit 2B)
- GRIN2D (glutamate ionotropic receptor NMDA type subunit 2D)
- GRIN3B (glutamate ionotropic receptor NMDA type subunit 3B)
- HTR3A (5-hydroxytryptamine receptor 3A)
- KCNA2 (potassium voltage-gated channel subfamily A member 2)
- KCNA4 (potassium voltage-gated channel subfamily A member 4)
- KCNC1 (potassium voltage-gated channel subfamily C member 1)
- KCNC2 (potassium voltage-gated channel subfamily C member 2)
- KCNJ11 (potassium inwardly rectifying channel subfamily J member 11)
- KCNJ3 (potassium inwardly rectifying channel subfamily J member 3)
- KCNJ8 (potassium inwardly rectifying channel subfamily J member 8)
- KCNJ9 (potassium inwardly rectifying channel subfamily J member 9)
- KCNMB4 (potassium calcium-activated channel subfamily M regulatory beta subunit 4)
- SCN10A (sodium voltage-gated channel alpha subunit 10)
- SCN1A (sodium voltage-gated channel alpha subunit 1)

Complexes and other annotated entities (3):
- GluK2 glutamate ionotropic kainate-type receptor complex: involved in, IEA
- GluK1 glutamate ionotropic kainate-type receptor complex: involved in, IEA
- GLUK1-GLUK2 glutamate ionotropic kainate-type receptor complex: involved in, IEA

GO term: regulation of presynaptic membrane potential
Any process that modulates the potential difference across a presynaptic membrane.
Identifier: GO:0099505
Synonyms: regulation of pre-synaptic membrane potential
Parent terms: is a regulation of membrane potential
